end plate
Drosophila melanogaster, FlyBase phenotype annotations (phenotypic class, or the anatomical structure affected)

The complex postsynaptic specialization at the site of contact between a neuron and a muscle fiber.

Identifier: FBbt:00005115
Parent terms: is a cell component; part of synapse

Genes whose perturbation gives this phenotype (2):
- FoxP (Forkhead box P): FoxP<del> (third instar larval stage) PMID:30753188
- Sh (Shaker): Sh<5> PMID:7952297; Sh<7> PMID:7952297; Sh<14> PMID:7952297
